Organism: Danio rerio
Source: FishEnrichr library GO Biological Process 2018
Set type: genes annotated to a Gene Ontology biological process

Genes (27):
- cxcl11.7 (C-X-C motif chemokine ligand 11, tandem duplicate 7)
- cxcr4b (C-X-C motif chemokine receptor 4b)
- gpr84 (G protein-coupled receptor 84)
- ighd (immunoglobulin heavy constant delta)
- ighm (immunoglobulin heavy constant mu)
- ighz
- il10 (interleukin 10)
- il12a (interleukin 12a)
- il1b (interleukin 1, beta)
- jun (Jun proto-oncogene, AP-1 transcription factor subunit)
- junba (JunB proto-oncogene, AP-1 transcription factor subunit a)
- junbb (JunB proto-oncogene, AP-1 transcription factor subunit b)
- jund (JunD proto-oncogene, AP-1 transcription factor subunit)
- june (JunE proto-oncogene, AP-1 transcription factor subunit)
- lta (lymphotoxin alpha (TNF superfamily, member 1))
- myd88 (MYD88 innate immune signal transduction adaptor)
- nod1 (nucleotide-binding oligomerization domain containing 1)
- nos1 (nitric oxide synthase 1 (neuronal))
- nos2a (nitric oxide synthase 2a, inducible)
- nos2b (nitric oxide synthase 2b, inducible)
- otud5a (OTU deubiquitinase 5a)
- si:ch211-261n11
- si:dkey-23c22
- tlr9 (toll-like receptor 9)
- tnfa (tumor necrosis factor a (TNF superfamily, member 2))
- zgc:153631 (zgc:153631)
- zgc:153759 (zgc:153759)

Gene set: response to molecule of bacterial origin (GO:0002237)
